Cell type: Monocyte, Skin
Species: Mus musculus
Database: CellMarker 2.0
Cell Ontology: CL:0000576
Papers: Cutaneous Immune Cell-Microbiota Interactions Are Controlled by Epidermal JunB/AP-1. Cell reports 2019 (PMID 31644908) | Single-cell analysis of skin immune cells reveals an Angptl4-ifi20b axis that regulates monocyte differentiation during wound healing. Cell death & disease 2022 (PMID 35210411)
Tissue: Skin
Condition: normal

Marker genes (2):
- Itgam (integrin alpha M): experiment (PMID 31644908)
- Ly6c1 (lymphocyte antigen 6 family member C1): experiment (PMID 31644908, 35210411)
